Organism: Mus musculus
Source: Mouse Genome Informatics, Mammalian Phenotype annotations of single-gene genotypes

Genes whose perturbation gives this phenotype (60):
- Tysnd1 (trypsin domain containing 1): Tysnd1<tm1.1Arte>/Tysnd1<tm1.1Arte> PMID:23459139
- Tsks (testis-specific serine kinase substrate): Tsks<em1Osb>/Tsks<em1Osb> PMID:36881620
- Ccdc183 (coiled-coil domain containing 183): Ccdc183<em1Osb>/Ccdc183<em1Osb> PMID:37882665
- Sec23ip (Sec23 interacting protein): Sec23ip<tm1.1Katn>/Sec23ip<tm1.1Katn> PMID:21640725
- Pick1 (protein interacting with C kinase 1): Pick1<tm1Rlh>/Pick1<tm1Rlh> PMID:19258705
- Fbxo24 (F-box protein 24): Fbxo24<em1Syu>/Fbxo24<em1Syu> PMID:38470475
- Vdac3 (voltage-dependent anion channel 3): Vdac3<em1Kei>/Vdac3<em1Kei> PMID:35228556
- Rxrb (retinoid X receptor beta): Rxrb<tm1Ipc>/Rxrb<tm1Ipc> PMID:8557197
- Gpx4 (glutathione peroxidase 4): Gpx4<tm3Marc>/Gpx4<tm3Marc> PMID:19417079
- Ct55 (cancer/testis antigen 55): Ct55<em2Xdzg>/Y PMID:36481789
- Katnal2 (katanin p60 subunit A-like 2): Katnal2<m1Anu>/Katnal2<m1Anu> PMID:29136647
- Odf1 (outer dense fiber of sperm tails 1): Odf1<tm1Shf>/Odf1<tm1Shf> PMID:22037768
- Mff (mitochondrial fission factor): Mff<Gt(AZ0438)Wtsi>/Mff<Gt(AZ0438)Wtsi> PMID:33476744
- Cnot7 (CCR4-NOT transcription complex, subunit 7): Cnot7<tm1Tno>/Cnot7<tm1Tno> PMID:15107851
- Dpy19l2 (dpy-19 like 2): Dpy19l2<tm1Lex>/Dpy19l2<tm1Lex> PMID:22764053
- Cfap65 (cilia and flagella associated protein 65): Cfap65<em1Yqt>/Cfap65<em1Yqt> PMID:34231842
- Dlec1 (deleted in lung and esophageal cancer 1): Dlec1<em1Yogo>/Dlec1<em1Yogo> PMID:33144677
- Rpl39l (ribosomal protein L39-like): Rpl39l<em1Hqi>/Rpl39l<em1Hqi> PMID:34825148
- Pfn4 (profilin family, member 4): Pfn4<em1Hsc>/Pfn4<em1Hsc> PMID:35950913; Pfn4<em2Hsc>/Pfn4<em2Hsc> PMID:35950913
- Cfap52 (cilia and flagella associated protein 52): Cfap52<em1Cya>/Cfap52<em1Cya> PMID:37236356
- Gk2 (glycerol kinase 2): Gk2<em#Juhu>/Gk2<em#Juhu> PMID:28852571; Gk2<em1Osb>/Gk2<em1Osb> PMID:30662012
- Pfn3 (profilin 3): Pfn3<em1Hsc>/Pfn3<em1Hsc> PMID:34869336; Pfn3<em2Hsc>/Pfn3<em2Hsc> PMID:34869336; Pfn3<em3Hsc>/Pfn3<em3Hsc> PMID:34869336
- Armc12 (armadillo repeat containing 12): Armc12<em3Osb>/Armc12<em3Osb> PMID:33536340
- Ddhd1 (DDHD domain containing 1): Ddhd1<tm1.1Katn>/Ddhd1<tm1.1Katn> PMID:24599962
- Cfap69 (cilia and flagella associated protein 69): Cfap69<tm1b(KOMP)Wtsi>/Cfap69<tm1b(KOMP)Wtsi> PMID:29606301
- Bmi1 (Bmi1 proto-oncogene, polycomb ring finger): Bmi1<tm1Brn>/Bmi1<tm1Brn> PMID:29559852
- Nectin2 (nectin cell adhesion molecule 2): Nectin2<tm1Smu>/Nectin2<tm1Smu> PMID:12801998
- Actl7b (actin-like 7b): Actl7b<tm1(KOMP)Vlcg>/Actl7b<tm1(KOMP)Vlcg> PMID:36617158
- Slc9a8 (solute carrier family 9 (sodium/hydrogen exchanger), member 8): Slc9a8<tm1d(KOMP)Wtsi>/Slc9a8<tm1d(KOMP)Wtsi> PMID:28476888
- Tmprss12 (transmembrane (C-terminal) protease, serine 12): Tmprss12<em1Huizh>/Tmprss12<em1Huizh> PMID:35547804
- Nsun7 (NOL1/NOP2/Sun domain family, member 7): Nsun7<Ste5Jcs1>/Nsun7<Ste5Jcs1> PMID:17442852
- Ica1l (islet cell autoantigen 1-like): Ica1l<em1Jxia>/Ica1l<em1Jxia> PMID:26306493
- Golga2 (golgin A2): Golga2<tm1.2Baos>/Golga2<tm1.2Baos> PMID:28055014
- Slc26a8 (solute carrier family 26, member 8): Slc26a8<tm1Ggac>/Slc26a8<tm1Ggac> PMID:17517695
- Osbp2 (oxysterol binding protein 2): Osbp2<tm1Arai>/Osbp2<tm1Arai> PMID:24245814
- Tbc1d21 (TBC1 domain family, member 21): Tbc1d21<em1Osb>/Tbc1d21<em1Osb> PMID:33536340; Tbc1d21<tm1.1Yhln>/Tbc1d21<tm1.1Yhln> PMID:32976492
- Cox7b2 (cytochrome c oxidase subunit 7B2): Cox7b2<em1Smtb>/Cox7b2<em1Smtb> PMID:34326397
- Cfap44 (cilia and flagella associated protein 44): Cfap44<em1Pfr>/Cfap44<em1Pfr> PMID:29449551
- Dnah2 (dynein, axonemal, heavy chain 2): Dnah2<em1(IMPC)Tcp>/Dnah2<em1(IMPC)Tcp> PMID:33968937
- Ccdc159 (coiled-coil domain containing 159): Ccdc159<em1Yingz>/Ccdc159<em1Yingz> PMID:38236177
- Prss55 (serine protease 55): Prss55<em1Huizh>/Prss55<em1Huizh> PMID:33417308
- Ccdc38 (coiled-coil domain containing 38): Ccdc38<em1Cya>/Ccdc38<em1Cya> PMID:35587122
- swm2: swm2/swm2 PMID:16920728
- Drc7 (dynein regulatory complex subunit 7): Drc7<tm1.1Osb>/Drc7<tm1.1Osb> PMID:31961863
- Akap4 (A kinase anchor protein 4): Akap4<tm1Eddy>/Y PMID:12167408
- Smap2 (small ArfGAP 2): Smap2<tm1Sata>/Smap2<tm1Sata> PMID:23864717
- Guf1 (GUF1 homolog, GTPase): Guf1<tm1.1Nju>/Guf1<tm1.1Nju> PMID:27065197
- Rsph6a (radial spoke head 6 homolog A (Chlamydomonas)): Rsph6a<em1Osb>/Rsph6a<em1Osb> PMID:30185526
- Bcorl1 (BCL6 co-repressor-like 1): Bcorl1<em1Nju>/Y PMID:32376790
- Misfa (mitochondrial sheath formation associated): Misfa<em5Kei>/Misfa<em5Kei> PMID:35228556
- Galnt3 (polypeptide N-acetylgalactosaminyltransferase 3): Galnt3<tm1Tok>/Galnt3<tm1Tok> PMID:23052838
- Cep78 (centrosomal protein 78): Cep78<em1Xjg>/Cep78<em1Xjg> PMID:36756949
- Tmf1 (TATA element modulatory factor 1): Tmf1<tm1Unir>/Tmf1<tm1Unir> PMID:20691678
- Gopc (golgi associated PDZ and coiled-coil motif containing): Gopc<tm1.1Tno>/Gopc<tm1.1Tno> PMID:12149515
- AU040320 (expressed sequence AU040320): AU040320<tm1b(EUCOMM)Wtsi>/AU040320<tm1b(EUCOMM)Wtsi> PMID:29991750
- Mns1 (meiosis-specific nuclear structural protein 1): Mns1<tm1Jw>/Mns1<tm1Jw> PMID:22396656
- Gykl1 (glycerol kinase-like 1): Gykl1<em#Juhu>/Gykl1<em#Juhu> PMID:28852571
- Lrrc46 (leucine rich repeat containing 46): Lrrc46<em1Cya>/Lrrc46<em1Cya> PMID:35955660
- Arl2bp (ADP-ribosylation factor-like 2 binding protein): Arl2bp<em1Visu>/Arl2bp<em1Visu> PMID:31425546
- Lrp8 (low density lipoprotein receptor-related protein 8, apolipoprotein e receptor): Lrp8<tm1Her>/Lrp8<tm1Her> PMID:12695510

Further genes annotated to more specific terms (26):
Ccdc188, Septin4, Agfg1, Spem2, Dnah10, Slc72a1, Ncoa5, Spata6, repro3, Henmt1, Spef2, Tex44, Pmfbp1, Vps13a, Lancl1, Fam50b, Selenop, Pla2g3, Ppp1cc, Cfap119, Slirp, Dnah8, Agbl5, Prss50, Ccnyl1,
Taldo1

Phenotype: abnormal sperm mitochondrial sheath morphology
any structural anomaly or impairment of the tightly packed helical sheath of ATP-producing mitochondria restricted to the midpiece of the sperm flagellum
Identifier: MP:0009832
Parent terms: is a abnormal sperm midpiece morphology
Child terms with annotated genes: absent sperm mitochondrial sheath (18); abnormal sperm mitochondrial sheath size (6); abnormal sperm mitochondrial morphology (19); disorganized sperm mitochondrial sheath (10)
